Nonketotic Hyperglycinemia
Homo sapiens, Enrichr library DisGeNET

Set type: genes associated with a disease
Resource: https://www.disgenet.org

Genes (21):
AMT, AZIN2, B3GAT1, BOLA3, CD19, CSF2, GADL1, GCLC, GCSH, GLDC, GLRX5, GLYCTK, HCFC1, IRF6, LAMC2, LIAS, OCA2, PSS, PTPRC, SLC6A9, UGCG
